# PMC6945172 F5

Organism: Homo sapiens
Source: Enrichr library PFOCR Pathways 2023
Set type: genes read from a pathway figure of a published paper
Resource: https://pfocr.wikipathways.org/

Genes (15):
ABCA1 ABCG5 ABCG8 ACAA2 ACAT2 ACAT3 ACOT1 ACOT2 ACOT3 CD36 GSTK1 GSTM3 GSTM5 MTTP NPC1L1

Study: PMC6945172
